GO term: detection of mechanical stimulus
Species: Bos taurus
Database: Gene Ontology annotations
Description: The series of events by which a mechanical stimulus is received and converted into a molecular signal.
Identifier: GO:0050982
Parent terms: is a detection of external stimulus; is a detection of abiotic stimulus; is a response to mechanical stimulus
Child terms with annotated genes: detection of muscle stretch (3); detection of mechanical stimulus involved in sensory perception (12)
Aspect: biological process
Evidence codes: IBA biological aspect of ancestor; IEA electronic annotation

Genes annotated directly (2):
- PECAM1 (platelet and endothelial cell adhesion molecule 1): involved in, IEA
- JUP (junction plakoglobin): involved in, IEA

Genes annotated directly: involved in, IBA (5):
- PKD2 (polycystin 2, transient receptor potential cation channel)
- PKD1L3 (polycystin 1 like 3, transient receptor potential channel interacting)
- F1MLH0
- LOC101904413 (polycystin family receptor for egg jelly)
- PKD2L1 (polycystin 2 like 1, transient receptor potential cation channel)

Further genes annotated to more specific terms (15):
TRPA1 TMEM120A PTPRQ KIT CSRP3 CAV3 TMEM87A TMC2 KCNQ1 SCN10A SCN11A SCN1A LHFPL5 CHRNA10 TCAP
